# leukodystrophy, hypomyelinating, 21

Organism: Homo sapiens
Source: GenCC gene-disease validity submissions

Genes (1):
- POLR3K (RNA polymerase III subunit K): limited (autosomal recessive, Ambry Genetics); limited (autosomal recessive, ClinGen) PMID:30584594 PMID:33558764; limited (unknown, Labcorp Genetics (formerly Invitae)) PMID:30584594; strong (autosomal recessive, PanelApp Australia) PMID:30584594 PMID:33659930

Identifier: MONDO:0030263
